Gene list: H-EMC-SS
Species: Homo sapiens
Database: Harmonizome dataset COSMIC Cell Line Gene CNV Profiles
Description: disease: chondrosarcoma (Cell Line Ontology, CLO_0003701)
Set type: cell line
Association: gene-cell line associations by copy number variation of gene across cell lines
Measurement: copy number variation by microarray

Low copy number (1):
HCG4B
